Organism: Rattus norvegicus
Source: Rat Genome Database disease ontology annotations
Evidence codes: ISO sequence orthology

Genes annotated directly (4):
- Aipl1 (AIP like 1 HSP90 co-chaperone): ISO from ClinVar PMID:28492532
- Grip1 (glutamate receptor interacting protein 1): ISO from OMIM; ISO from ClinVar PMID:21383172
- Myo18b (myosin XVIIIb): ISO from ClinVar PMID:28492532
- Odad1 (outer dynein arm docking complex subunit 1): ISO from ClinVar PMID:25741868

Genes annotated directly: ISO from ClinVar (10):
Borcs6 Wdr81 Tlcd3a Med23 Lsm10 Zxda Gnb5 Bclaf1 Mpc1 Adamts14

Disease: Fraser syndrome 3
A Fraser syndrome that has material basis in homozygous or compound heterozygous mutation in the GRIP1 gene on chromosome 12q14.3.
Identifier: DOID:0111406
Synonyms: FRASRS3
Parent terms: is a Fraser syndrome
